GO term: regulation of neural precursor cell proliferation
Species: Mus musculus
Database: Gene Ontology annotations
Description: Any process that modulates the frequency, rate or extent of neural precursor cell proliferation.
Identifier: GO:2000177
Parent terms: is a regulation of cell population proliferation
Regulates: regulates neural precursor cell proliferation
Child terms with annotated genes: regulation of cerebellar granule cell precursor proliferation (8); regulation of oligodendrocyte progenitor proliferation (15); regulation of neuroblast proliferation (40); regulation of cell proliferation in midbrain (3); negative regulation of neural precursor cell proliferation (33); positive regulation of neural precursor cell proliferation (72)
Aspect: biological process
Evidence codes: IDA direct assay; IEA electronic annotation; IGI genetic interaction; IMP mutant phenotype; ISO sequence orthology

Genes annotated directly (17):
- Foxo3 (forkhead box O3): acts upstream of or within, IGI with Foxo1 (occurs in neuroblast (sensu Vertebrata); occurs in brain subventricular zone; regulates neural precursor cell proliferation) PMID:19896444
- Shcbp1 (Shc SH2-domain binding protein 1): involved in, IMP PMID:22508726
- Trim71 (tripartite motif-containing 71): involved in, IMP PMID:22508726
- Foxg1 (forkhead box G1): acts upstream of or within, IGI with Smarca1 (regulates neural precursor cell proliferation) PMID:22516202
- Six3 (sine oculis-related homeobox 3): involved in, IDA PMID:17576749
- Mir574 (microRNA 574): acts upstream of or within, IDA PMID:24584353
- Sall1 (spalt like transcription factor 1): acts upstream of or within, IMP (regulates neural precursor cell proliferation) PMID:18024993
- Foxo1 (forkhead box O1): acts upstream of or within, IGI with Foxo3 (occurs in neuroblast (sensu Vertebrata); occurs in brain subventricular zone; regulates neural precursor cell proliferation) PMID:19896444
- Id2 (inhibitor of DNA binding 2): acts upstream of negative effect, IMP PMID:17681138
- Ptn (pleiotrophin): involved in, IEA
- Prdm4 (PR domain containing 4): involved in, ISO
- Ptbp2 (polypyrimidine tract binding protein 2): acts upstream of or within, IMP (regulates neural precursor cell proliferation) PMID:22802532
- Rhoa (ras homolog family member A): acts upstream of or within, IMP (regulates neural precursor cell proliferation) PMID:22405202
- Nf2 (neurofibromin 2): acts upstream of or within, IMP PMID:23863479
- Ntrk3 (neurotrophic tyrosine kinase, receptor, type 3): involved in, ISO; IEA
- Smarca1 (SNF2 related chromatin remodeling ATPase 1): acts upstream of or within, IGI with Foxg1 (regulates neural precursor cell proliferation) PMID:22516202; IMP (regulates neural precursor cell proliferation) PMID:22516202
- Mdk (midkine): involved in, IEA

Further genes annotated to more specific terms (108):
Adcyap1 Adgrg1 Afdn Appl2 Ascl1 Aspm Bdnf Bex1 Btg2 Ccr5 Cd24a Cdh2 Cdon Cend1 Cip2a Cntf Cntfr Ctnna1 Ctnnb1 Cx3cl1 Cx3cr1 Dct Disc1 Disp3 Dll4
Dmrta2 Drd2 Egf Ell3 Emx1 Erbb2 Fgf2 Flna Fzd3 Fzd9 Gak Gata2 Gdpd2 Gjc2 Gli3 Gnai2 Gng5 Gpr37l1 Grm5 Hdac5 Hif1a Igf1 Il1b Ilk Insm1
Kctd11 Kdm1a Kdm2b Lhx2 Lims1 Lims2 Lrp2 Lrrk2 Lyn Mapk8 Mup20 Nap1l1 Nes Nf1 Ngfr Nog Notch1 Nr2e1 Nrg1 Optn Otp Pax6 Pde9a Pitx3 Prl2c2
Prox1 Ptprz1 Rapgef1 Rassf10 Rsu1 Ryk Sbno1 Setd1a Shh Shoc2 Sirt2 Skor2 Slc16a2 Slc6a4 Smarcd3 Smo Sox10 Sox2 Spint1 Spint2 Src Tafa1 Tgfb1 Tox Trf
Trp53 Vax1 Vegfa Vegfc Wdr62 Wnt3a Wnt5a Zfp335
